CERCAM (Homo sapiens): relations recorded in MSigDB transcription factor motif sets

CERCAM has its expression controlled by GTF3A; MAZ; PAX4; TFAP2A; TFAP2C; ZEB1; ZIC1; ZIC2.